Organism: Homo sapiens
Source: ChEA3 tissue library, upper GI
Content: genes co-expressed with the factor in samples of this tissue

Co-expressed genes (300):
NKX2-8, SLC7A1, RPS6KA4, DNAJC5, NACC1, MYBBP1A, HELZ2, ENTPD7, NECTIN1, BNC1, IRAK1, TBC1D2, FBXL19, TUBA4A, SACK1H, STEAP3, P2RY2, FERMT1, SH2D5, MAP3K9, CAPN1, DHCR24, ARTN, ITGB4, ATP2A2,
KLK6, SRXN1, BMAL2, GALNT14, P4HB, RXRA, SACK1G, FASN, EWSR1, ANKRD52, EIF4G1, EPHA2, RHOD, USP18, CELSR2, NDOR1, TTLL12, MICALL1, TMEM250, PLXNA1, ILRUN, DLST, TGFA, RP11-177C12.1, CCDC71,
PRAG1, C6orf132, TNS4, PKM, PYGL, NDST1, EIF3B, COL17A1, SPMAP2, G6PD, SERPINB5, CS, CCDC85C, ARHGEF5, CDH3, KLK8, AGRN, DIAPH1, IRF6, SCD, GJB3, PES1, AHCY, ARHGAP23, WNT7B,
ANXA8, EYA2, EIF4G2, IFFO2, LMTK2, UGT1A6, ALOXE3, MYH9, TFRC, LTBR, ELF4, POLR2A, MYOF, EHD4, PLS3, ESPL1, HTATIP2, OAS3, TAS1R3, EIF4A1, PKP1, ULBP3, MINK1, ESRP1, RCC2,
KCNJ5-AS1, FAT2, PFAS, BLTP2, CDH16, NUP210, KREMEN1, GJA3, EFHD2, RANGAP1, MYO1E, SACK1D, ATP1A1, BCR, PKP3, FURIN, HRNR, PTPRF, CTC-281F24.5, AEN, NHSL3, PDXK, TFCP2L1, ACAP3, ARF3,
JUP, ITGA6, CNOT1, MAPKAPK2, EDEM1, CEMIP, DAB2IP, GJB5, SENP3, LMNA, ACACA, AC005336.4, TOR4A, PRMT3, CD109, KCTD5, TIGD3, KRT9, PAK6, RP11-262H14.5, EGFR, NUP188, KRT80, ABTB2, RARG,
RP11-500M8.7, EIF5A, CYP4F11, FOXM1, PXN, KIF1C, SRP9P1, MMP14, IL20RB, HS3ST3A1, RFWD3, RPTOR, PCNX3, JAG1, MYEOV, TSSK6, ADGRG1, FOXE1, EIF4H, ACTG1P1, GPC1, POM121, AMBRA1, ALDOA, UCK2,
VAX2, LGALS3BP, RP4-730K3.3, UGT1A3, GEMIN8P4, PLEC, ISY1-RAB43, AC112497.1, CTC-518B2.8, MROH6, MTSS2, CARD11, PRDX1, TRIM25, IRX4, RP11-603B24.2, CENPB, NUTM2G, UNC13D, ZNF710, FHIP1A, YWHAG, UBQLN1, UCN2, SEMA4B,
AC002985.3, PADI3, RNF224, BICD2, CDCP1, C1QL4, NEK2P4, ARHGDIA, SBF1, CDC25B, RAI1, ZBTB7B, SCRIB, INCENP, SNX18P7, ANAPC2, WNT3A, SPINT1, PITRM1, INHA, HOXD11, ANXA2P1, PACSIN3, AL021546.6, PDIA3,
ATXN2L, PSPHP1, MTOR, TDRD7, ME1, GARS1, YWHAZP2, RAB35, PRPS1P2, SAPCD2, VOPP1, LAMA5, XRCC6P2, SFN, TAGLN2, DUSP7, WNT10A, ZNF219, RP11-989E6.13, TP53TG5, MTX1LP, MYBL2, GRB7, VAPB, SF3B3,
APH1A, APOBEC3B, TLX1, BNIP3P11, RP11-61N20.3, FLNB, CELSR1, SLC25A5P5, AJUBA, PSD4, CLUH, HOXC10, RP4-576H24.4, ACTN4, TTC7A, GSR, HOXC13, TEX261, TPD52L2, SLC9A3P2, SOX15, LMNB1, TEPSIN, MSN, TPM3,
ENTPD6, FLII, PRSS22, SLC22A23, SSTR5, RAPGEF1, LAMB3, RP5-961K14.1, GOLGA8K, RP11-565P22.6, TKT, ANXA11, RP11-447H19.1, CEP170B, VCP, LAD1, CLPB, ACTBP1, HMX1, PPIAP9, GALNT2, FAM53A, ALDH4A1, TNFRSF10A, ALOX12B

Transcription factor: VDR (vitamin D receptor)
